Transport of vitamins, nucleosides, and related molecules
Rattus norvegicus, Reactome, Enrichment Map gene sets

Identifier: R-RNO-425397.1
Note: members projected from human orthologs

Genes (41):
Apod Arl2 Arl2bp Avp Lcn1 Lcn12 Lcn9 Pdzd11 Slc16a2 Slc25a4 Slc25a5 Slc27a1 Slc27a4 Slc27a6 Slc28a1 Slc28a2 Slc28a3 Slc29a1 Slc29a2 Slc29a3 Slc29a4 Slc33a1 Slc35a1 Slc35a2 Slc35a3
Slc35b2 Slc35b3 Slc35b4 Slc35c1 Slc35d1 Slc35d2 Slc5a6 Slco1a4 Slco1b2 Slco1c1 Slco2a1 Slco2b1 Slco3a1 Slco4a1 Slco4c1 Vegp2
